Organism: Homo sapiens
Source: Enrichr library huMAP
Set type: proteins that physically interact with the named protein or belong to its complex
Resource: http://proteincomplexes.org/

Genes (10):
PRRC2B, EIF3G, EIF3C, EIF3E, EIF3L, EIF3F, EIF3A, EIF3D, EIF3CL, EIF3H

Gene list: EIF3K
